Organism: Homo sapiens
Source: Harmonizome dataset COMPARTMENTS Curated Protein Localization Evidence Scores
Set type: cellular component
Association: protein-cellular component associations by integrating evidence from manual literature curation
Measurement: association by literature curation

Genes (78):
- FASLG (Fas ligand)
- DBH (dopamine beta-hydroxylase)
- CLU (clusterin)
- PPBP (pro-platelet basic protein)
- SCGB3A2 (secretoglobin family 3A member 2)
- KNG1 (kininogen 1)
- HGF (hepatocyte growth factor)
- SERPINE1 (serpin family E member 1)
- HBA1 (hemoglobin subunit alpha 1)
- ALDOA (aldolase, fructose-bisphosphate A)
- GHRL (ghrelin and obestatin prepropeptide)
- HSPH1 (heat shock protein family H (Hsp110) member 1)
- TGFB3 (transforming growth factor beta 3)
- TGFB2 (transforming growth factor beta 2)
- TGFB1 (transforming growth factor beta 1)
- INS (insulin)
- LEFTY2 (left-right determination factor 2)
- SERPINF2 (serpin family F member 2)
- HBB (hemoglobin subunit beta)
- SCG3 (secretogranin III)
- GIP (gastric inhibitory polypeptide)
- PLG (plasminogen)
- SRGN (serglycin)
- GCG (glucagon)
- HSP90AA1 (heat shock protein 90 alpha family class A member 1)
- THBS1 (thrombospondin 1)
- SERPINA1 (serpin family A member 1)
- SERPING1 (serpin family G member 1)
- F8 (coagulation factor VIII)
- F5 (coagulation factor V)
- LTF (lactotransferrin)
- EGF (epidermal growth factor)
- A2M (alpha-2-macroglobulin)
- GAS6 (growth arrest specific 6)
- VEGFD (vascular endothelial growth factor D)
- POMC (proopiomelanocortin)
- HBA2 (hemoglobin subunit alpha 2)
- ALB (albumin)
- FN1 (fibronectin 1)
- HSP90B1 (heat shock protein 90 beta family member 1)
- VEGFB (vascular endothelial growth factor B)
- FGB (fibrinogen beta chain)
- FGA (fibrinogen alpha chain)
- FGG (fibrinogen gamma chain)
- TF (transferrin)
- PROS1 (protein S)
- DEFA1 (defensin alpha 1)
- DEFA3 (defensin alpha 3)
- DEFA5 (defensin alpha 5)
- VWF (von Willebrand factor)
- DEFA1B (defensin alpha 1B)
- CALR (calreticulin)
- ACTN4 (actinin alpha 4)
- ACTN1 (actinin alpha 1)
- ACTN2 (actinin alpha 2)
- TIMP1 (TIMP metallopeptidase inhibitor 1)
- PCSK1 (proprotein convertase subtilisin/kexin type 1)
- PCSK2 (proprotein convertase subtilisin/kexin type 2)
- IGF2 (insulin like growth factor 2)
- IGF1 (insulin like growth factor 1)
- VEGFC (vascular endothelial growth factor C)
- VEGFA (vascular endothelial growth factor A)
- HRG (histidine rich glycoprotein)
- MMRN1 (multimerin 1)
- SPARC (secreted protein acidic and cysteine rich)
- APOA1 (apolipoprotein A1)
- HYOU1 (hypoxia up-regulated 1)
- PDGFB (platelet derived growth factor subunit B)
- PDGFA (platelet derived growth factor subunit A)
- F13A1 (coagulation factor XIII A chain)
- HP (haptoglobin)
- APOB (apolipoprotein B)
- APOE (apolipoprotein E)
- APP (amyloid beta precursor protein)
- PF4 (platelet factor 4)
- HPX (hemopexin)
- TMSB4X (thymosin beta 4 X-linked)
- CFD (complement factor D)

Gene set: cytoplasmic membrane-bounded vesicle lumen
The volume enclosed by the membrane of a cytoplasmic membrane-bounded vesicle. (Gene Ontology, GO_0060205)
